Organism: Homo sapiens
Source: Enrichr library DisGeNET
Set type: genes associated with a disease
Resource: https://www.disgenet.org

Genes (58):
BCHE SNORD116-1 EDNRA GHSR NDN SNHG14 REM1 TLX3 LEPR IL1R2 IL1B CYSLTR1 PTGS2 FMR1 PWAR1 IL10 NPPC PMP22 APP PWRN1 APOE SOD1 S100B ACE LEP
SP140 GH1 TCF4 AGT GNE AHDC1 GHRL MKRN3 ABCB1 AR VEGFA CYSLTR2 AIP SNORD115-1 EDN1 ADORA1 NPAP1 MKRN3-AS1 PHOX2B FGFR2 FGFR3 NPR2 SNRPN GSN HERC2
TSPYL1 IDS FLCN GPR101 SLC6A4 MAGEL2 HCRT RAI1

Set: Sleep Apnea Syndromes
